# RP11-98I9.4

Organism: Homo sapiens
Source: miEAA, NPInter mature

microRNAs (8):
hsa-miR-106a-3p hsa-miR-25-3p hsa-miR-363-5p hsa-miR-367-3p hsa-miR-501-3p hsa-miR-502-5p hsa-miR-92a-1-5p hsa-miR-92b-3p
